# pre-mRNA branch point binding

Organism: Mus musculus
Source: Gene Ontology annotations
Aspect: molecular function
Evidence codes: IEA electronic annotation

Binding to a pre-mRNA branch point sequence, located upstream of the 3' splice site.

Genes annotated directly: enables, IEA (48):
- Gm25939 (predicted gene, 25939)
- Gm22423 (predicted gene, 22423)
- Gm26256 (predicted gene, 26256)
- Gm25703 (predicted gene, 25703)
- Gm22984 (predicted gene, 22984)
- Gm22958 (predicted gene, 22958)
- Gm25572 (predicted gene, 25572)
- Gm24623 (predicted gene, 24623)
- Gm23502 (predicted gene, 23502)
- Gm26108 (predicted gene, 26108)
- Gm25202 (predicted gene, 25202)
- Gm23206 (predicted gene, 23206)
- Gm23118 (predicted gene, 23118)
- Gm22451 (predicted gene, 22451)
- Gm24525 (predicted gene, 24525)
- Gm25813 (predicted gene, 25813)
- Gm24497 (predicted gene, 24497)
- Gm22073 (predicted gene, 22073)
- Gm25887 (predicted gene, 25887)
- Gm23744 (predicted gene, 23744)
- Gm22973 (predicted gene, 22973)
- Gm26316 (predicted gene, 26316)
- Gm23628 (predicted gene, 23628)
- Gm26105 (predicted gene, 26105)
- Gm23517 (predicted gene, 23517)
- Gm25783 (predicted gene, 25783)
- Gm25560 (predicted gene, 25560)
- Gm25360 (predicted gene, 25360)
- Gm25007 (predicted gene, 25007)
- Gm24764 (predicted gene, 24764)
- Gm25106 (predicted gene, 25106)
- Gm26020 (predicted gene, 26020)
- Gm24840 (predicted gene, 24840)
- Gm23260 (predicted gene, 23260)
- Gm23887 (predicted gene, 23887)
- Gm25259 (predicted gene, 25259)
- Gm25475 (predicted gene, 25475)
- Gm24763 (predicted gene, 24763)
- Gm23022 (predicted gene, 23022)
- Rnu12 (RNA U12, small nuclear)
- Gm23907 (predicted gene, 23907)
- Gm24666 (predicted gene, 24666)
- Gm23661 (predicted gene, 23661)
- Gm23345 (predicted gene, 23345)
- Gm25052 (predicted gene, 25052)
- Gm23788 (predicted gene, 23788)
- Gm22970 (predicted gene, 22970)
- Gm24037 (predicted gene, 24037)

Identifier: GO:0045131
Parent terms: is a pre-mRNA binding
